Relations of Homo sapiens SLC1A4 in MSigDB transcription factor motif sets, through Pathway Commons

SLC1A4 has its expression controlled by PAX2; REPIN1; TCF12.